Phenotype: toxin resistance: increased (part 1 of 6)
Species: Saccharomyces cerevisiae S288C
Database: Saccharomyces Genome Database phenotype annotations
Description: The level of resistance to toxins, poisonous compounds that are produced by cells or organisms.
Child terms with annotated genes: toxin resistance: increased (dermaseptin s3(1-16)-NH2) (22); toxin resistance: increased (Ala-Eth) (58); toxin resistance: increased (syringomycin E) (2)

Genes whose perturbation gives this phenotype (987):
- KEX1: null, classical genetics, Htt103Q PMID:15806102
- CCZ1: conditional, systematic mutation set, permissive temperature (22°C) | Aβ42, increased resistance to the toxicity of Aβ42, a 42 AA aggregate prone proteolytic product of the hum PMID:32054832; null, systematic mutation set, Aβ42, increased resistance to the toxicity of Aβ42, a 42 AA aggregate prone proteolytic product of the hum PMID:32054832
- MOG1: conditional, systematic mutation set, permissive temperature (22°C) | Aβ42, increased resistance to the toxicity of Aβ42, a 42 AA aggregate prone proteolytic product of the hum PMID:32054832; null, systematic mutation set, Aβ42, increased resistance to the toxicity of Aβ42, a 42 AA aggregate prone proteolytic product of the hum PMID:32054832
- OCA4: null, systematic mutation set, Aβ42, increased resistance to the toxicity of Aβ42, a 42 AA aggregate prone proteolytic product of the hum PMID:32054832
- YDJ1: conditional, systematic mutation set, permissive temperature (22°C) | Aβ42, increased resistance to the toxicity of Aβ42, a 42 AA aggregate prone proteolytic product of the hum PMID:32054832
- SSK2: null, classical genetics, PAF26, de novo-designed antimicrobial hexapeptide; 64 uM PMID:21078184; null, systematic mutation set, Aβ42, increased resistance to the toxicity of Aβ42, a 42 AA aggregate prone proteolytic product of the hum PMID:32054832
- PCF11: conditional, systematic mutation set, permissive temperature (22°C) | Aβ42, increased resistance to the toxicity of Aβ42, a 42 AA aggregate prone proteolytic product of the hum PMID:32054832
- BUB3: null, homozygous diploid, systematic mutation set, lactoferricin amino acids 1-11, a derivative of a human cati PMID:23208710; null, systematic mutation set, Aβ42, increased resistance to the toxicity of Aβ42, a 42 AA aggregate prone proteolytic product of the hum PMID:32054832
- RGI2 (Rgi2p): null, homozygous diploid, systematic mutation set, lactoferricin amino acids 1-11, a derivative of a human cati PMID:23208710
- RED1: null, systematic mutation set, Aβ42, increased resistance to the toxicity of Aβ42, a 42 AA aggregate prone proteolytic product of the hum PMID:32054832
- RPS16B: null, systematic mutation set, Aβ42, increased resistance to the toxicity of Aβ42, a 42 AA aggregate prone proteolytic product of the hum PMID:32054832
- QCR2: null, homozygous diploid, systematic mutation set, MUC7 12-mer, a derivative of a human cationic antimicrobial  PMID:23208710; null, homozygous diploid, systematic mutation set, histatin 12-mer, a derivative of a human cationic antimicrob PMID:23208710; conditional, systematic mutation set, permissive temperature (22°C) | Aβ42, increased resistance to the toxicity of Aβ42, a 42 AA aggregate prone proteolytic product of the hum PMID:32054832; 1 more
- RPS17B: null, systematic mutation set, Aβ42, increased resistance to the toxicity of Aβ42, a 42 AA aggregate prone proteolytic product of the hum PMID:32054832
- LDB19: null, homozygous diploid, systematic mutation set, cathelicidin KR20, a derivative of a human cationic antimicr PMID:23208710; null, homozygous diploid, systematic mutation set, histatin 12-mer, a derivative of a human cationic antimicrob PMID:23208710; null, homozygous diploid, systematic mutation set, lactoferricin amino acids 1-11, a derivative of a human cati PMID:23208710; 1 more
- YJR056C: null, homozygous diploid, competitive growth, MUC7 12-mer RKSYKCLHKRCR; cationic antimicrobial peptide derived from human salivary mucin PMID:19596888
- TFC1: conditional, systematic mutation set, permissive temperature (22°C) | Aβ42, increased resistance to the toxicity of Aβ42, a 42 AA aggregate prone proteolytic product of the hum PMID:32054832
- ATC1: null, systematic mutation set, Aβ42, increased resistance to the toxicity of Aβ42, a 42 AA aggregate prone proteolytic product of the hum PMID:32054832
- UTP13: conditional, systematic mutation set, permissive temperature (22°C) | Aβ42, increased resistance to the toxicity of Aβ42, a 42 AA aggregate prone proteolytic product of the hum PMID:32054832
- MBF1: null, systematic mutation set, Htt103Q PMID:15806102
- COX17: null, systematic mutation set, Aβ42, increased resistance to the toxicity of Aβ42, a 42 AA aggregate prone proteolytic product of the hum PMID:32054832
- ASC1: null, systematic mutation set, Aβ42, increased resistance to the toxicity of Aβ42, a 42 AA aggregate prone proteolytic product of the hum PMID:32054832
- SKP2: null, systematic mutation set, Aβ42, increased resistance to the toxicity of Aβ42, a 42 AA aggregate prone proteolytic product of the hum PMID:32054832
- SNQ2: null, classical genetics, Theobroma cacao pathogenesis-related protein 10 (TcPR-10) PMID:19061401
- EDC1: null, systematic mutation set, Aβ42, increased resistance to the toxicity of Aβ42, a 42 AA aggregate prone proteolytic product of the hum PMID:32054832
- TOS6: null, systematic mutation set, Aβ42, increased resistance to the toxicity of Aβ42, a 42 AA aggregate prone proteolytic product of the hum PMID:32054832
- ICE2: null, systematic mutation set, Aβ42, increased resistance to the toxicity of Aβ42, a 42 AA aggregate prone proteolytic product of the hum PMID:32054832
- UME1: null, systematic mutation set, Htt103Q PMID:15806102; null, systematic mutation set, Aβ42, increased resistance to the toxicity of Aβ42, a 42 AA aggregate prone proteolytic product of the hum PMID:32054832
- RPL15B: null, systematic mutation set, Aβ42, increased resistance to the toxicity of Aβ42, a 42 AA aggregate prone proteolytic product of the hum PMID:32054832
- PGM1: overexpression, systematic mutation set, TDP-43; human RNA-binding protein that forms inclusions and aggregates in ALS disease models PMID:24336168
- RPS29B (40S ribosomal protein uS14 RPS29B): repressible, systematic mutation set, TDP-43; human RNA-binding protein that forms inclusions and aggregates in ALS disease models PMID:23104007
- RPA49: null, homozygous diploid, systematic mutation set, K. lactis zymocin; killer eclipse assay; partial resistance PMID:18755837; repressible, systematic mutation set, TDP-43; human RNA-binding protein that forms inclusions and aggregates in ALS disease models PMID:23104007; null, homozygous diploid, systematic mutation set, cathelicidin KR20, a derivative of a human cationic antimicr PMID:23208710
- POL31: conditional, systematic mutation set, permissive temperature (22°C) | Aβ42, increased resistance to the toxicity of Aβ42, a 42 AA aggregate prone proteolytic product of the hum PMID:32054832
- MTR4: null, heterozygous diploid, systematic mutation set, cathelicidin KR20, a derivative of a human cationic antimicr PMID:23208710; null, heterozygous diploid, systematic mutation set, histatin 12-mer, a derivative of a human cationic antimicrob PMID:23208710; null, heterozygous diploid, systematic mutation set, lactoferricin amino acids 1-11, a derivative of a human cati PMID:23208710
- MRS2: null, systematic mutation set, Aβ42, increased resistance to the toxicity of Aβ42, a 42 AA aggregate prone proteolytic product of the hum PMID:32054832
- CIA2: conditional, systematic mutation set, permissive temperature (22°C) | Aβ42, increased resistance to the toxicity of Aβ42, a 42 AA aggregate prone proteolytic product of the hum PMID:32054832
- XRN1: null, systematic mutation set, Aβ42, increased resistance to the toxicity of Aβ42, a 42 AA aggregate prone proteolytic product of the hum PMID:32054832
- SCW4: null, systematic mutation set, Aβ42, increased resistance to the toxicity of Aβ42, a 42 AA aggregate prone proteolytic product of the hum PMID:32054832
- DLT1: null, systematic mutation set, Aβ42, increased resistance to the toxicity of Aβ42, a 42 AA aggregate prone proteolytic product of the hum PMID:32054832
- RPL14A: null, systematic mutation set, Aβ42, increased resistance to the toxicity of Aβ42, a 42 AA aggregate prone proteolytic product of the hum PMID:32054832
- ATG18: null, systematic mutation set, Aβ42, increased resistance to the toxicity of Aβ42, a 42 AA aggregate prone proteolytic product of the hum PMID:32054832
- TMA7: null, systematic mutation set, Aβ42, increased resistance to the toxicity of Aβ42, a 42 AA aggregate prone proteolytic product of the hum PMID:32054832
- YLR255C: null, systematic mutation set, Aβ42, increased resistance to the toxicity of Aβ42, a 42 AA aggregate prone proteolytic product of the hum PMID:32054832
- YCK3: null, classical genetics, alpha-synuclein PMID:18634833; overexpression, systematic mutation set, α-synuclein, overexpression suppresses toxicity of α-syn PMID:28131822
- STP1: null, systematic mutation set, Aβ42, increased resistance to the toxicity of Aβ42, a 42 AA aggregate prone proteolytic product of the hum PMID:32054832
- MRPL17: repressible, systematic mutation set, TDP-43; human RNA-binding protein that forms inclusions and aggregates in ALS disease models PMID:23104007
- HCM1: null, systematic mutation set, Aβ42, increased resistance to the toxicity of Aβ42, a 42 AA aggregate prone proteolytic product of the hum PMID:32054832
- DAT1: overexpression, systematic mutation set, α-synuclein, overexpression suppresses toxicity of α-syn PMID:28131822
- ESC1: null, systematic mutation set, Aβ42, increased resistance to the toxicity of Aβ42, a 42 AA aggregate prone proteolytic product of the hum PMID:32054832
- UBI4: null, homozygous diploid, systematic mutation set, lactoferricin amino acids 1-11, a derivative of a human cati PMID:23208710
- MTQ2: null, classical genetics, K. lactis zymocin; 55% (v/v) PMID:18657261; overexpression, classical genetics, K. lactis zymocin; 55% (v/v) PMID:18657261; null, homozygous diploid, systematic mutation set, K. lactis zymocin; killer eclipse assay; full resistance PMID:18755837; 1 more
- RPS11A: null, systematic mutation set, Aβ42, increased resistance to the toxicity of Aβ42, a 42 AA aggregate prone proteolytic product of the hum PMID:32054832
- PSF2: conditional, systematic mutation set, permissive temperature (22°C) | Aβ42, increased resistance to the toxicity of Aβ42, a 42 AA aggregate prone proteolytic product of the hum PMID:32054832
- FMP48: overexpression, systematic mutation set, TDP-43; human RNA-binding protein that forms inclusions and aggregates in ALS disease models PMID:24336168; overexpression, systematic mutation set, α-synuclein, overexpression suppresses toxicity of α-syn PMID:28131822
- RPL39: null, homozygous diploid, systematic mutation set, K. lactis zymocin; killer eclipse assay; partial resistance PMID:18755837
- YDR431W: repressible, systematic mutation set, TDP-43; human RNA-binding protein that forms inclusions and aggregates in ALS disease models PMID:23104007
- LCB2: conditional, systematic mutation set, permissive temperature (22°C) | Aβ42, increased resistance to the toxicity of Aβ42, a 42 AA aggregate prone proteolytic product of the hum PMID:32054832
- STR3: repressible, systematic mutation set, TDP-43; human RNA-binding protein that forms inclusions and aggregates in ALS disease models PMID:23104007
- GBP2 (single-stranded telomeric DNA-binding/mRNA-binding protein): null, systematic mutation set, Aβ42, increased resistance to the toxicity of Aβ42, a 42 AA aggregate prone proteolytic product of the hum PMID:32054832
- MMM1: null, systematic mutation set, Aβ42, increased resistance to the toxicity of Aβ42, a 42 AA aggregate prone proteolytic product of the hum PMID:32054832
- RPS14A: overexpression, systematic mutation set, α-synuclein, overexpression suppresses toxicity of α-syn PMID:28131822
- SKY1 (serine/threonine protein kinase SKY1): null, homozygous diploid, systematic mutation set, K. lactis zymocin; killer eclipse assay; partial resistance PMID:18755837; null, homozygous diploid, systematic mutation set, MUC7 12-mer, a derivative of a human cationic antimicrobial  PMID:23208710; null, homozygous diploid, systematic mutation set, histatin 12-mer, a derivative of a human cationic antimicrob PMID:23208710
- CBS1: null, classical genetics, increased resistance to treatment with the 1 µM of the antifungal plant defensin Ppdef1 PMID:38248963
- TEA1: null, homozygous diploid, systematic mutation set, MUC7 12-mer, a derivative of a human cationic antimicrobial  PMID:23208710; null, homozygous diploid, systematic mutation set, lactoferricin amino acids 1-11, a derivative of a human cati PMID:23208710
- TMA22: null, homozygous diploid, competitive growth, MUC7 12-mer RKSYKCLHKRCR; cationic antimicrobial peptide derived from human salivary mucin PMID:19596888
- YSP2: null, homozygous diploid, systematic mutation set, MUC7 12-mer, a derivative of a human cationic antimicrobial  PMID:23208710
- RDR1: overexpression, systematic mutation set, TDP-43; human RNA-binding protein that forms inclusions and aggregates in ALS disease models PMID:24336168
- RDS3 (U2 snRNP complex subunit RDS3): null, heterozygous diploid, systematic mutation set, lactoferricin amino acids 1-11, a derivative of a human cati PMID:23208710; conditional, systematic mutation set, permissive temperature (22°C) | Aβ42, increased resistance to the toxicity of Aβ42, a 42 AA aggregate prone proteolytic product of the hum PMID:32054832
- DEP1: repressible, systematic mutation set, TDP-43; human RNA-binding protein that forms inclusions and aggregates in ALS disease models PMID:23104007; conditional, systematic mutation set, permissive temperature (22°C) | Aβ42, increased resistance to the toxicity of Aβ42, a 42 AA aggregate prone proteolytic product of the hum PMID:32054832
- IRC20: null, systematic mutation set, Aβ42, increased resistance to the toxicity of Aβ42, a 42 AA aggregate prone proteolytic product of the hum PMID:32054832
- DID4: null, homozygous diploid, systematic mutation set, cathelicidin KR20, a derivative of a human cationic antimicr PMID:23208710
- PET191: null, homozygous diploid, systematic mutation set, cathelicidin KR20, a derivative of a human cationic antimicr PMID:23208710; null, homozygous diploid, systematic mutation set, lactoferricin amino acids 1-11, a derivative of a human cati PMID:23208710
- LIP2: null, systematic mutation set, Aβ42, increased resistance to the toxicity of Aβ42, a 42 AA aggregate prone proteolytic product of the hum PMID:32054832
- ESC8: null, systematic mutation set, Aβ42, increased resistance to the toxicity of Aβ42, a 42 AA aggregate prone proteolytic product of the hum PMID:32054832
- STU1: conditional, systematic mutation set, permissive temperature (22°C) | Aβ42, increased resistance to the toxicity of Aβ42, a 42 AA aggregate prone proteolytic product of the hum PMID:32054832
- TBF1 (Tbf1p): conditional, systematic mutation set, permissive temperature (22°C) | Aβ42, increased resistance to the toxicity of Aβ42, a 42 AA aggregate prone proteolytic product of the hum PMID:32054832
- RTT109: overexpression, systematic mutation set, α-synuclein, overexpression suppresses toxicity of α-syn PMID:28131822
- REX2: null, systematic mutation set, Aβ42, increased resistance to the toxicity of Aβ42, a 42 AA aggregate prone proteolytic product of the hum PMID:32054832
- QRI1: conditional, systematic mutation set, permissive temperature (22°C) | Aβ42, increased resistance to the toxicity of Aβ42, a 42 AA aggregate prone proteolytic product of the hum PMID:32054832
- DCP2: conditional, systematic mutation set, permissive temperature (22°C) | Aβ42, increased resistance to the toxicity of Aβ42, a 42 AA aggregate prone proteolytic product of the hum PMID:32054832
- MCA1 (Ca(2+)-dependent cysteine protease MCA1): null, classical genetics, 103Q; expansion of the huntington polyQ domain PMID:19066445
- YNL338W: null, systematic mutation set, Aβ42, increased resistance to the toxicity of Aβ42, a 42 AA aggregate prone proteolytic product of the hum PMID:32054832
- DCW1: null, homozygous diploid, systematic mutation set, MUC7 12-mer, a derivative of a human cationic antimicrobial  PMID:23208710
- RPL8B: null, homozygous diploid, systematic mutation set, K. lactis zymocin; killer eclipse assay; partial resistance PMID:18755837; null, systematic mutation set, Aβ42, increased resistance to the toxicity of Aβ42, a 42 AA aggregate prone proteolytic product of the hum PMID:32054832
- SQS1: overexpression, systematic mutation set, α-synuclein, overexpression suppresses toxicity of α-syn PMID:28131822
- SNU71: conditional, systematic mutation set, permissive temperature (22°C) | Aβ42, increased resistance to the toxicity of Aβ42, a 42 AA aggregate prone proteolytic product of the hum PMID:32054832
- CBF2: conditional, systematic mutation set, permissive temperature (22°C) | Aβ42, increased resistance to the toxicity of Aβ42, a 42 AA aggregate prone proteolytic product of the hum PMID:32054832
- HRR25: null, classical genetics, K. lactis zymocin; killer eclipse assay; full resistance; W303 background carries the SSD1-v allele PMID:18755837; conditional, systematic mutation set, permissive temperature (22°C) | Aβ42, increased resistance to the toxicity of Aβ42, a 42 AA aggregate prone proteolytic product of the hum PMID:32054832
- RAD59: null, systematic mutation set, Aβ42, increased resistance to the toxicity of Aβ42, a 42 AA aggregate prone proteolytic product of the hum PMID:32054832
- YMR082C (uncharacterized protein): null, classical genetics, Htt103Q PMID:15806102; null, systematic mutation set, Htt103Q PMID:15806102
- YOR041C: null, systematic mutation set, Aβ42, increased resistance to the toxicity of Aβ42, a 42 AA aggregate prone proteolytic product of the hum PMID:32054832
- SGT1: conditional, systematic mutation set, permissive temperature (22°C) | Aβ42, increased resistance to the toxicity of Aβ42, a 42 AA aggregate prone proteolytic product of the hum PMID:32054832
- RAD18: null, systematic mutation set, A. fumigatus gliotoxin PMID:18212113
- RBK1 (putative ribokinase): null, homozygous diploid, systematic mutation set, lactoferricin amino acids 1-11, a derivative of a human cati PMID:23208710
- PEX27: null, systematic mutation set, Aβ42, increased resistance to the toxicity of Aβ42, a 42 AA aggregate prone proteolytic product of the hum PMID:32054832
- PNC1: overexpression, classical genetics, 103Q, increased resistance to heterologous expression of Htt103Q, exon1 of huntingtin protein containing 1 PMID:23335597; overexpression, classical genetics, alpha-synuclein, increased resistance to heterologous expression of alpha-synuclein PMID:23335597
- SLX5: null, systematic mutation set, Aβ42, increased resistance to the toxicity of Aβ42, a 42 AA aggregate prone proteolytic product of the hum PMID:32054832
- COR1: null, classical genetics, resistance to human 43-kDa TAR DNA binding protein (TDP-43) implicated in amyotrophic lateral sclero PMID:21471218
- SNM1: conditional, systematic mutation set, permissive temperature (22°C) | Aβ42, increased resistance to the toxicity of Aβ42, a 42 AA aggregate prone proteolytic product of the hum PMID:32054832
- ARC18: null, classical genetics, increased resistance to treatment with the 1 µM of the antifungal plant defensin Ppdef1 PMID:38248963
- ATP5: null, classical genetics, KM29 (2.5μM), significantly increased resistance to KM29, a small histatin 5-derived analog (YKRKFKRKY) of a human PMID:31843998; null, classical genetics, increased resistance to treatment with the 1 µM of the antifungal plant defensin Ppdef1 PMID:38248963
- ELP3: null, classical genetics, K. lactis zymocin; resistant to endogenously expressed gamma subunit as well as to exogenous holo-zy PMID:11296232; null, classical genetics, K. lactis zymocin; 60% (v/v) PMID:12242498; null, classical genetics, K. lactis zymocin; endogenously expressed gamma subunit PMID:15104597; 3 more
- CSE4: conditional, systematic mutation set, permissive temperature (22°C) | Aβ42, increased resistance to the toxicity of Aβ42, a 42 AA aggregate prone proteolytic product of the hum PMID:32054832
- MET8: null, systematic mutation set, Aβ42, increased resistance to the toxicity of Aβ42, a 42 AA aggregate prone proteolytic product of the hum PMID:32054832
- MGM1: null, classical genetics, resistance to human 43-kDa TAR DNA binding protein (TDP-43) implicated in amyotrophic lateral sclero PMID:21471218; null, homozygous diploid, systematic mutation set, MUC7 12-mer, a derivative of a human cationic antimicrobial  PMID:23208710; null, homozygous diploid, systematic mutation set, lactoferricin amino acids 1-11, a derivative of a human cati PMID:23208710
- VPS21: null, classical genetics, alpha-synuclein PMID:18634833; null, homozygous diploid, systematic mutation set, histatin 12-mer, a derivative of a human cationic antimicrob PMID:23208710
- CYM1: overexpression, classical genetics, α-synuclein, increasing copy number rescues growth defects induced by high-level expression of α-synuclein PMID:38906862
- SLI1: null, systematic mutation set, Aβ42, increased resistance to the toxicity of Aβ42, a 42 AA aggregate prone proteolytic product of the hum PMID:32054832
- YBR174C: repressible, systematic mutation set, TDP-43; human RNA-binding protein that forms inclusions and aggregates in ALS disease models PMID:23104007
- VPH1: null, homozygous diploid, systematic mutation set, cathelicidin KR20, a derivative of a human cationic antimicr PMID:23208710
- SCT1: null, systematic mutation set, Aβ42, increased resistance to the toxicity of Aβ42, a 42 AA aggregate prone proteolytic product of the hum PMID:32054832
- FCF1: conditional, systematic mutation set, permissive temperature (22°C) | Aβ42, increased resistance to the toxicity of Aβ42, a 42 AA aggregate prone proteolytic product of the hum PMID:32054832
- GCY1 (glycerol 2-dehydrogenase (NADP(+)) GCY1): null, systematic mutation set, Aβ42, increased resistance to the toxicity of Aβ42, a 42 AA aggregate prone proteolytic product of the hum PMID:32054832
- CYS4: null, homozygous diploid, systematic mutation set, cathelicidin KR20, a derivative of a human cationic antimicr PMID:23208710
- PSY3: null, homozygous diploid, systematic mutation set, histatin 12-mer, a derivative of a human cationic antimicrob PMID:23208710
- CEM1: null, systematic mutation set, Aβ42, increased resistance to the toxicity of Aβ42, a 42 AA aggregate prone proteolytic product of the hum PMID:32054832
- PAI3: null, systematic mutation set, Aβ42, increased resistance to the toxicity of Aβ42, a 42 AA aggregate prone proteolytic product of the hum PMID:32054832
- IPT1: unspecified, classical genetics, K. lactis zymocin; exogenously expressed gamma subunit PMID:15879522; unspecified, classical genetics, resistance to the antifungal plant defensin DmAMP1 PMID:16527275; null, homozygous diploid, systematic mutation set, K. lactis zymocin; killer eclipse assay; full resistance PMID:18755837; 2 more
- YKR047W: null, systematic mutation set, Aβ42, increased resistance to the toxicity of Aβ42, a 42 AA aggregate prone proteolytic product of the hum PMID:32054832
- QRI7: null, systematic mutation set, Aβ42, increased resistance to the toxicity of Aβ42, a 42 AA aggregate prone proteolytic product of the hum PMID:32054832
- GZF3: null, homozygous diploid, competitive growth, MUC7 12-mer RKSYKCLHKRCR; cationic antimicrobial peptide derived from human salivary mucin PMID:19596888
- PAB1: overexpression, systematic mutation set, α-synuclein, overexpression suppresses toxicity of α-syn PMID:28131822
- CPR6: null, systematic mutation set, Aβ42, increased resistance to the toxicity of Aβ42, a 42 AA aggregate prone proteolytic product of the hum PMID:32054832
- POB3: conditional, systematic mutation set, permissive temperature (22°C) | Aβ42, increased resistance to the toxicity of Aβ42, a 42 AA aggregate prone proteolytic product of the hum PMID:32054832
- DEF1: null, systematic mutation set, Htt103Q PMID:15806102
- CAC2: null, systematic mutation set, Aβ42, increased resistance to the toxicity of Aβ42, a 42 AA aggregate prone proteolytic product of the hum PMID:32054832
- SLM6: null, homozygous diploid, systematic mutation set, K. lactis zymocin; killer eclipse assay; full resistance PMID:18755837
- TOS1: null, classical genetics, resistance to 32 uM melittin or 64 uM PAF26 PMID:21078184
- ATG32: null, systematic mutation set, Htt103Q PMID:15806102
- MVB12: null, homozygous diploid, systematic mutation set, histatin 12-mer, a derivative of a human cationic antimicrob PMID:23208710
- MSI1: conditional, systematic mutation set, permissive temperature (22°C) | Aβ42, increased resistance to the toxicity of Aβ42, a 42 AA aggregate prone proteolytic product of the hum PMID:32054832
- LEU3: overexpression, systematic mutation set, α-synuclein, overexpression suppresses toxicity of α-syn PMID:28131822
- FZF1 (Fzf1p): overexpression, systematic mutation set, α-synuclein, overexpression suppresses toxicity of α-syn PMID:28131822
- HEM13: conditional, systematic mutation set, permissive temperature (22°C) | Aβ42, increased resistance to the toxicity of Aβ42, a 42 AA aggregate prone proteolytic product of the hum PMID:32054832
- DFR1: conditional, systematic mutation set, permissive temperature (22°C) | Aβ42, increased resistance to the toxicity of Aβ42, a 42 AA aggregate prone proteolytic product of the hum PMID:32054832
- RAV1: null, homozygous diploid, systematic mutation set, cathelicidin KR20, a derivative of a human cationic antimicr PMID:23208710
- MFA2: null, systematic mutation set, Aβ42, increased resistance to the toxicity of Aβ42, a 42 AA aggregate prone proteolytic product of the hum PMID:32054832
- NAT1: null, homozygous diploid, systematic mutation set, MUC7 12-mer, a derivative of a human cationic antimicrobial  PMID:23208710; null, homozygous diploid, systematic mutation set, lactoferricin amino acids 1-11, a derivative of a human cati PMID:23208710
- OKP1: conditional, systematic mutation set, permissive temperature (22°C) | Aβ42, increased resistance to the toxicity of Aβ42, a 42 AA aggregate prone proteolytic product of the hum PMID:32054832
- SEN2: conditional, systematic mutation set, permissive temperature (22°C) | Aβ42, increased resistance to the toxicity of Aβ42, a 42 AA aggregate prone proteolytic product of the hum PMID:32054832
- ICY1: overexpression, systematic mutation set, α-synuclein, overexpression suppresses toxicity of α-syn PMID:28131822
- ASE1: null, classical genetics, 103Q; expansion of the huntington polyQ domain PMID:19066445
- RPS11B: null, systematic mutation set, Aβ42, increased resistance to the toxicity of Aβ42, a 42 AA aggregate prone proteolytic product of the hum PMID:32054832
- MPF1: null, systematic mutation set, Aβ42, increased resistance to the toxicity of Aβ42, a 42 AA aggregate prone proteolytic product of the hum PMID:32054832
- SHH4: null, systematic mutation set, Aβ42, increased resistance to the toxicity of Aβ42, a 42 AA aggregate prone proteolytic product of the hum PMID:32054832
- HXK2: null, systematic mutation set, Aβ42, increased resistance to the toxicity of Aβ42, a 42 AA aggregate prone proteolytic product of the hum PMID:32054832
- MRP1: null, homozygous diploid, systematic mutation set, MUC7 12-mer, a derivative of a human cationic antimicrobial  PMID:23208710
- BNA1: null, classical genetics, Htt103Q PMID:15806102
- SPC105: conditional, systematic mutation set, permissive temperature (22°C) | Aβ42, increased resistance to the toxicity of Aβ42, a 42 AA aggregate prone proteolytic product of the hum PMID:32054832
- TOR2: conditional, systematic mutation set, permissive temperature (22°C) | Aβ42, increased resistance to the toxicity of Aβ42, a 42 AA aggregate prone proteolytic product of the hum PMID:32054832
- RIB7: conditional, systematic mutation set, permissive temperature (22°C) | Aβ42, increased resistance to the toxicity of Aβ42, a 42 AA aggregate prone proteolytic product of the hum PMID:32054832
- LYS20: repressible, systematic mutation set, TDP-43; human RNA-binding protein that forms inclusions and aggregates in ALS disease models PMID:23104007; null, systematic mutation set, Aβ42, increased resistance to the toxicity of Aβ42, a 42 AA aggregate prone proteolytic product of the hum PMID:32054832
- DIP5: overexpression, systematic mutation set, α-synuclein, overexpression suppresses toxicity of α-syn PMID:28131822
- KGD1 (alpha-ketoglutarate dehydrogenase KGD1): null, homozygous diploid, competitive growth, MUC7 12-mer RKSYKCLHKRCR; cationic antimicrobial peptide derived from human salivary mucin PMID:19596888
- PRM5: null, homozygous diploid, systematic mutation set, K. lactis zymocin; killer eclipse assay; partial resistance PMID:18755837
- PTH1: conditional, systematic mutation set, permissive temperature (22°C) | Aβ42, increased resistance to the toxicity of Aβ42, a 42 AA aggregate prone proteolytic product of the hum PMID:32054832
- SNU13: conditional, systematic mutation set, permissive temperature (22°C) | Aβ42, increased resistance to the toxicity of Aβ42, a 42 AA aggregate prone proteolytic product of the hum PMID:32054832
- HSC82: null, classical genetics, PAF26, de novo-designed antimicrobial hexapeptide; 64 uM PMID:21078184; null, systematic mutation set, Aβ42, increased resistance to the toxicity of Aβ42, a 42 AA aggregate prone proteolytic product of the hum PMID:32054832
- REI1: null, homozygous diploid, systematic mutation set, K. lactis zymocin; killer eclipse assay; partial resistance PMID:18755837; null, systematic mutation set, Aβ42, increased resistance to the toxicity of Aβ42, a 42 AA aggregate prone proteolytic product of the hum PMID:32054832
